Organism: Mus musculus
Source: miEAA, GO Annotations indirect mature

microRNAs (86):
mmu-miR-1187 mmu-miR-1198-5p mmu-miR-1199-5p mmu-miR-122-5p mmu-miR-128-3p mmu-miR-129-1-3p mmu-miR-129-2-3p mmu-miR-130a-3p mmu-miR-142a-3p mmu-miR-144-3p mmu-miR-149-5p mmu-miR-151-5p mmu-miR-153-3p mmu-miR-155-5p mmu-miR-184-3p mmu-miR-1843a-5p mmu-miR-1896 mmu-miR-1903 mmu-miR-1934-5p mmu-miR-1949 mmu-miR-1955-3p mmu-miR-1958 mmu-miR-19a-3p mmu-miR-207 mmu-miR-24-3p
mmu-miR-25-3p mmu-miR-27a-3p mmu-miR-27b-3p mmu-miR-28a-5p mmu-miR-290a-5p mmu-miR-292a-5p mmu-miR-296-5p mmu-miR-301b-3p mmu-miR-3064-5p mmu-miR-3085-3p mmu-miR-3087-3p mmu-miR-3097-3p mmu-miR-30e-5p mmu-miR-31-5p mmu-miR-3110-5p mmu-miR-32-5p mmu-miR-329-3p mmu-miR-335-3p mmu-miR-3470a mmu-miR-3473b mmu-miR-3473d mmu-miR-362-3p mmu-miR-363-3p mmu-miR-367-3p mmu-miR-378a-3p
mmu-miR-381-3p mmu-miR-425-5p mmu-miR-431-5p mmu-miR-448-3p mmu-miR-450b-3p mmu-miR-466a-5p mmu-miR-466d-5p mmu-miR-466e-5p mmu-miR-466i-5p mmu-miR-466k mmu-miR-466l-3p mmu-miR-466l-5p mmu-miR-466p-5p mmu-miR-484 mmu-miR-5099 mmu-miR-5101 mmu-miR-511-3p mmu-miR-5125 mmu-miR-532-3p mmu-miR-539-3p mmu-miR-541-5p mmu-miR-669e-5p mmu-miR-669f-3p mmu-miR-669i mmu-miR-669j
mmu-miR-673-5p mmu-miR-674-5p mmu-miR-692 mmu-miR-708-5p mmu-miR-713 mmu-miR-717 mmu-miR-758-3p mmu-miR-759 mmu-miR-9-5p mmu-miR-92a-3p mmu-miR-92b-3p

microRNA set: cytokine receptor activity (GO:0004896)
